microRNA: hsa-miR-770-5p
Species: Homo sapiens
Database: ENCORI (starBase), predicted sites supported by Argonaute CLIP-seq

Targets (973):
MATN3, CCZ1B, CAMK2N2, SRP72, MAGT1, TXNRD1, TRIQK, CACYBP, SLC66A2, HSPD1, DYNC1LI2, STARD7, ANP32E, NR2C2, ANKRA2, CCZ1, TMOD1, RNF144B, TOMM20, BCL7A, FZD5, CCDC85A, DNAJC19, MACROH2A1, ENC1,
MPDU1, FLI1, ALYREF, TRIM23, YPEL5, DLG5, UBQLN1, TSHZ1, FGFR3, NAP1L1, INTS2, LBR, TOR1A, TSPAN31, TTL, GJA1, CCT7, TIPARP, ITPRIPL2, TIMM17A, B3GALT2, ARL5B, HS6ST2, EIF4E2, NF1,
ZC3H12C, TTC14, PTP4A1, E2F3, ALDH4A1, LRP6, DUSP5, MYH10, SERPINE2, EXOC8, NOTCH2, DNHD1, ZFHX4, HDAC2, WT1, ZNF626, LETMD1, OSBP, KIAA0040, TMEM87B, NDRG4, TLNRD1, UXS1, PTPRF, PI4K2B,
ZNF704, ELAVL2, NFAT5, ZNF81, UNKL, COX4I1, SLC12A6, IRS2, CDKN1A, RFX4, ATP6V1B2, KDR, ETNK1, ZNF146, ATP10D, EIF5, CHL1, CDK5R1, KIF3B, RCHY1, PTPRB, MED13, MRPL19, RNF2, SNRNP48,
TRIM29, RHOQ, ZNF254, DARS1, LCLAT1, ZNF273, PPL, B4GALT1, GIT1, PANK3, LMBRD1, VAPA, SH3D19, MRPL15, RPL28, ATP13A3, AGFG1, TRIM56, AC073508.2, RPE, MOB1B, ARL8B, ECT2, SDE2, PTPN1,
MAP3K1, GNB4, TEAD1, GTF2A1, CLASP2, NPTN, ZFP36L2, SAMD8, TRIP11, MLEC, RABEP1, BTF3L4, GMFB, MAMDC2, SESN1, ASXL1, MBNL1, MNX1, ANO6, FAM3C, PREPL, KCTD12, SMARCE1, NT5C3A, SCO1,
PRDX1, ZFAND3, SEMA6A, INHBA, DCUN1D1, ATP2B4, PTAR1, GTF3C1, ZNF217, OTUD4, SETD7, FKBP3, TIAL1, ZNF148, FSCN1, AP3S2, DST, WBP2, IL11, RPS6KA3, USP42, PHKB, FAM120AOS, BOD1L1, ADAM22,
PUM1, CBFB, ANKRD52, PARP1, UHMK1, UBE2D3, HEBP1, HS2ST1, CHORDC1, ZBTB33, STRN3, AP000295.1, HEG1, ASPH, MEAK7, RTL10, RAB11FIP4, PAQR3, KIF5C, SEC14L1, HES1, CBX3, RANBP9, TERF1, DYRK1A,
ZDHHC21, TXLNG, MARCHF5, OSBPL9, ADNP, SACS, ZNF91, IST1, WASHC4, CHTF8, TRPS1, BAP1, NLGN1, MTMR9, ATN1, PRDM1, EIF4EBP1, ARMCX2, SYNJ1, ZNRF2, ZNF829, MYEF2, GATAD2B, TK1, NKAPD1,
ZNF514, CD109, SEMA3C, LGALS3BP, STAT2, JPT2, RECK, XYLT1, AFF4, ARCN1, PTK2, NIPA1, PIK3CB, C5orf24, ANKRD50, CYCS, BZW1, C19orf25, ZHX2, SECISBP2L, HIP1, POMT2, ATP9A, SIK2, ANGEL1,
ARPP19, STK11, PURB, TAOK1, SUZ12, CD59, TBCA, FBXW5, PPWD1, CSNK1E, BCAT1, MACF1, EXOC5, MARS2, OPA3, CEBPZOS, RIF1, TMCC2, RAB14, MIER3, TSPYL4, ABL1, COG8, GOLGA7, ARPC2,
LIFR, ZNF585B, CDV3, CHML, CAPN1, HNRNPU, ZNF780B, RAB23, PCDH18, PHLPP2, ELF2, SLC38A2, SENP3-EIF4A1, DERPC, ZNF506, MET, VPS26C, PANX1, PSME1, MTPN, EP300, SKI, VPS37C, RALGAPA1, NCEH1,
RERE, SEPTIN2, MAPRE3, SUCO, SPIN4, AC069544.1, POGZ, GRIA2, PPP6C, CCDC144A, NCAN, STEAP3, KCNJ11, SCG2, CABLES1, NUS1, RXYLT1, DAG1, RC3H2, TBC1D13, PLAGL1, SLC4A7, PIP4K2A, RDH11, STAM,
IARS2, RAP1GDS1, PSRC1, CYB5R3, KPNA5, ADD1, AL135905.2, ZNF570, HACD2, GOPC, SNX3, NCOA7, SNX5, EIF4G3, CRLF3, PDCD1LG2, PEMT, MARCKS, PTEN, TOMM5, STK17A, GPM6B, NEFL, TIMMDC1, ZNF714,
APC, NFATC1, AC093525.2, N4BP1, MCOLN2, TP53INP1, IP6K2, LNPK, MATCAP2, GAPVD1, RDH14, CCNT1, BTN2A2, MRPS16, SIN3A, ZNF730, ARGLU1, LUZP1, MBP, XPO7, VCPKMT, ZNF808, DCUN1D3, CAB39, NUDCD1,
MDM4, ZFHX2, SCAF11, IL10RB, GLCCI1, EIF3F, CDC42SE1, ZNF257, IGF1R, COPB1, CCND3, AGO1, EML4, ZNF845, MAP4K4, ZNF605, ENTPD4, CREB5, AKAP11, CERS2, PPP3CA, ZNF100, TBK1, SYDE2, STK38L,
RNASEH1, MAP3K2, BLTP3A, RBAK, ZNF791, SLC16A1, CDK17, FZD6, CDC7, TMEM144, VGLL4, BCCIP, PAN2, PIP4K2B, WDR82, DERL1, NHSL3, HMGN1, CENPC, CAMKK2, CRYZ, AKT2, SETD5, CEP15, AC005324.3,
VDAC3, SH3RF1, POM121, HYCC2, ZNF669, CHRAC1, CDC25A, KCNK1, OXCT1, SH3PXD2B, TRIM5, FAM234A, S100A16, RTL8A, ANKRD46, SLC25A40, SUN1, RCN2, TOP1MT, SEMA5A, RAB35, RLF, PPP2R5D, APH1A, AMD1,
PPP1CC, DENND11, CHERP, IGFBP5, OGT, MPHOSPH9, SRSF2, PLA2G12A, AC008695.1, TRPM7, PLK1, GNG12, STK35, ZNF286A, PKD2, BICD1, RPL19, ZFP91, ASAP1, KLHL14, PAPOLA, TSPYL1, VCPIP1, ZNF33B, FBXO45,
SF3B1, CRIM1, RNF125, SBNO1, BRPF3, EIF2AK4, SPTLC2, BAZ1A, TWIST1, EMSY, ZWINT, GOLPH3L, SRPRB, WIPF1, IDS, TNRC6A, CD276, FAM135A, CCNJ, MAPK4, STMN1, SLC30A7, PDCD2, ZNF184, UBR7,
PHACTR2, RNF213, APOLD1, CS, AFG2A, GALNT7, HNRNPA0, SGTB, ZNF708, CCNG2, CCN1, ZNF43, GREM1, LRRC58, FHOD1, RHBDD2, ARFGEF3, KPNA1, TACC1, AC068831.6, USF3, PRR13, ZRANB1, ZFAND5, PPP2R5C,
FEM1C, STXBP3, ACBD5, CPSF6, SLC11A2, ATP11A, STAG2, YWHAG, SRSF1, CNR1, SLC25A36, ILF2, ZNF107, ECI2, ABL2, ZNF430, VEZF1, HMGCS1, POP7, RLIM, SDC1, CEBPG, PLEKHB2, UBXN4, RNF111,
PTPRG, UQCC1, RCAN1, RGS16, RAPGEF5, ANKRD27, NUDT12, KLHL15, DCAF7, HSPA13, LATS2, NEDD8, TMEM170A, TULP4, NEMP1, BCL10, FGF5, DCAKD, TMEM129, MBNL2, PRC1, ESCO1, EPHA3, ZNF724, SFT2D1,
GLIS3, PHTF2, MTF1, GULP1, SEC11A, HNRNPD, CCDC71L, ZNF493, RPL27A, ASNS, FST, AKAP9, ARL2BP, TXNDC12, ZNF765, TGFBR2, ARHGAP12, NDRG2, CYREN, CCNB1, NETO2, EEIG1, NPTX1, HSPA9, GAB1,
RYBP, PRXL2B, REEP5, CALM1, RAB11FIP1, CXCL11, ANK3, RRM2B, CRYBG1, RYR2, SHCBP1, MAP7D1, WEE1, CDK6, SWAP70, PRKD3, PURA, CHSY3, TFPI, TMTC3, ZCCHC2, AL445685.3, INPP5F, PADI2, ENSA,
CDCA8, RBSN, GJB1, ADARB1, RAB40C, KRR1, YWHAE, PDF, VAMP3, RBM3, COX6A1, AC098850.3, EDEM1, SPTBN1, ZNF732, AC108488.2, FBXW11, NRP1, WNK1, MBD2, TTC19, MZT1, CDKL2, MAPK1IP1L, NHERF2,
TEX261, DCAF12, MBTD1, CLCN5, ACSL3, HDGF, EEF1A1, ZNF180, UBE2W, MTSS1, LANCL1, NELFA, GNPNAT1, SH3BP4, BTF3, SCOC, NTN1, TMEM43, ZNF573, AHR, IL6ST, RNF14, OAF, GGA3, HIPK1,
SMARCD1, IREB2, EEF1AKMT2, SNX30, DPY19L3, TFRC, NUP210, NECAP1, HDHD5, PSD3, TIMCC, EPHA7, AC026464.6, SEPTIN10, YWHAB, CFL2, MAGI3, DNAJC5, SYNJ2BP, FOXD1, MIB1, ADAM23, SEPHS2, MED6, SNX16,
UBE2A, CD200, NUAK1, CSRNP3, ABHD2, TRIM22, ATP6V0C, GOLGB1, SORT1, XPNPEP3, BCR, CHD7, CCNE2, HOXB2, SLC30A9, NUCB1, ZNF761, RORA, TET3, SMG1, ZNF431, MED1, AGPAT5, TMED10, TFAP2C,
SCARB1, PBRM1, GLCE, STC1, S1PR3, CACUL1, TNFRSF10B, TNPO1, GM2A, BCL11B, BTBD7, ZNF737, MARK2, ZNF678, PTDSS1, DDIT4, TMEM106B, SLFN11, CCDC88A, EFNB2, PTGES3, SP1, MCCC2, CEP57, ELK4,
ZKSCAN1, RAPGEF6, SAR1A, ZMYND8, RAD23B, PEG10, RRN3, WDR91, SLC25A13, ZNF138, TET2, ARFGEF1, ITSN2, ZBTB4, TPM1, NFIB, ARFGAP2, ZNF675, PPP4R2, GSK3B, ZFP41, NFIA, TBC1D14, DDX18, POLDIP3,
TTPAL, RBM47, BTG1, AC092329.3, ZNF253, NKIRAS2, DENR, ZNF117, NR1D2, CAV1, SECISBP2, DOCK8, FAM219B, SIRT1, TENT5A, RAPGEF1, TNRC6B, LAMP2, BBC3, SELENOH, CCNY, NAMPT, LATS1, VASH2, NDEL1,
OSBPL8, NUDT11, PDE8A, RHOBTB3, HSPA8, BRWD3, TAF7, ZNF827, SPOCK2, RNF122, WDFY1, MNT, OCRL, ZNF681, YWHAZ, ANKRD40, PLA2G15, ADGRF5, RAB11FIP5, COMMD6, GOLM2, FCHSD2, ZNF813, UCK2, DCP2,
RSRC2, LEPROTL1, TDP1, ZBTB10, SARAF, TTYH3, SIRPA, SON, ATXN2L, CCNC, CCND2, GOLGA3, NUP153, C1orf198, USP24, CORO1C, ZNF468, SMARCC1, PPME1, AP3M2, GXYLT1, EIF4A1, ZNF641, LPGAT1, SLC35D1,
PJA2, SIAH2, ZNF721, NRIP1, AC244197.3, POFUT3, NMNAT2, ZNF521, MBLAC2, PIEZO2, ZNF586, INO80D, GNAI1, PDCD4, DNAAF9, IFT54, LONP2, ASB1, PI4KB, RCAN2, NFATC2IP, ELMO1, MED13L, IPMK, ENAH,
GOLM1, NACC1, SLC39A14, LSS, HSPA5, ARHGAP5, ACTR2, TSPYL5, HIPK3, ANOS1, LDB2, HIC2, MYLIP, TGFBR1, SERINC1, ABHD17C, ZFP1, TNFRSF10D, ADD3, DEK, NUCKS1, XPO4, RHOD, PRRC1, DORIP1,
HELZ, NABP1, STK40, COX18, SGSH, RREB1, POGK, DHX15, BCLAF1, BTBD3, LMBRD2, FHIP2A, MAP2K4, MAP3K11, CXADR, NADK2, SPRED1, WARS1, ARHGEF6, ZBTB34, SLC25A24, NAPB, PTPN12, PCGF3, XBP1,
IL1RAP, ZNF264, RBM12, CCDC50, H2AZ2, SYVN1, AL138752.2, CNEP1R1, RASSF3, ARF3, ACVR2B, PODXL, ZNF746, KHSRP, TLCD3A, PRRG4, ZNF525, ATP2A2, RHOA, TBC1D9, SBF1, SLC25A23, UBE4A, RAPH1, TIPRL,
BNIP2, PGM3, SOX4, MYBL1, CISH, ZNF92, KLHL3, ZNF83, KIDINS220, ATP2B2, RHBDF2, NCOA5, NSD2, DCN, MINK1, FEN1, CTPS1, CLDN12, TRIM4, ZG16B, SCARB2, SLC1A2, TOR4A
